# B cell, Undefined, Leukemia

Organism: Homo sapiens
Source: CellMarker 2.0
Tissue: Undefined
Condition: Leukemia

Marker genes (9):
- ADGRE5 (adhesion G protein-coupled receptor E5): reported as CD97; experiment (PMID 23649467)
- BST1 (bone marrow stromal cell antigen 1): reported as CD157; experiment (PMID 23649467)
- BST2 (bone marrow stromal cell antigen 2): reported as CD317; experiment (PMID 23649467)
- CD63 (CD63 molecule): experiment (PMID 23649467)
- ICAM2 (intercellular adhesion molecule 2): reported as CD102; experiment (PMID 23649467)
- IL17RA (interleukin 17 receptor A): reported as CD217; experiment (PMID 23649467)
- ITGB2 (integrin subunit beta 2): reported as CD18; experiment (PMID 23649467)
- LAIR1 (leukocyte associated immunoglobulin like receptor 1): reported as CD305; experiment (PMID 23649467)
- PECAM1 (platelet and endothelial cell adhesion molecule 1): reported as CD31; experiment (PMID 23649467)

Cell Ontology: CL:0000236
Papers: Leukemia surfaceome analysis reveals new disease-associated features. Blood 2013 (PMID 23649467)
